MESP1 (mesoderm posterior bHLH transcription factor 1)
Homo sapiens, ChEA3 tissue library, ovary

Content: genes co-expressed with the factor in samples of this tissue

Co-expressed genes (300):
CYP4X1, IDH2, TACR1, SLC23A1, PHB1P18, SETP8, RP11-1217F2.1, BCRP4, OR7A15P, RP11-63E16.1, AQP8, OR7E38P, TSSK1A, IFITM4P, RP11-61D1.3, CCN5, C4B_2, OR2B11, CRABP1, ANPEP, AC096582.8, AJM1, RP11-666F17.2, CYSRT1, PKHD1L1,
AP000350.10, CYP4F23P, MESP2, SPDYE5, CEBPE, ASIP, CYP4B1, MTSS2, ANO1, RP11-307N16.7, RP13-128O4.3, TMEM74, CCNB1IP1P2, NAPRT, CLIC6, ZNF484, CHCHD10, CRAT, CDKN2C, RCAN1, SOD3, TRPM5, TRDV1, DDTP1, OR7E122P,
RASL10A, TMEM240, COBL, ZNF514, CTD-3222D19.2, DIO1, MRPL15P1, AC004066.2, SPDEF, SMARCD3, CYP4F60P, ILDR1, GGTLC4P, GIGYF2, UGT2A3P7, IRX3, ZNF839, PCDHGA11, SNORC, MS4A2, DCHS2, ATP6V1G1P2, DPYSL5, DYNC2I2, RPL17P49,
TMUB1, H2AJ, GAL, C1orf122, RP11-231C14.6, USP17L3, RP11-1360M22.2, C19orf47, MTND4LP3, RP11-274B21.1, RP11-392O18.2, ERAS, PPP1R35, UBE2CP2, KCNK15, RPS12P15, RP11-958N24.2, OR13J1, PEX14, CHCHD7, HS6ST3, LRRC26, TMEM114, DCST1, MAFK,
MACROD1, ARHGEF37, STAC2, DMRT2, LRFN4, CIB1, NDRG1, SHARPIN, MRPL4, LRRC41, CA9, CTD-2302E22.5, RP11-259G18.1, ZNF593, TMCO4, TMEM238, NECAB3, GNB2, AC004754.3, TNXA, MTRNR2L5, C4A, GPR12, INAFM1, HSD17B10,
ZBTB45, ATP8B1, LAGE3, MCRIP2, NPDC1, HRH3, C17orf107, GLYATL2, PDHA1, MTCO3P35, BBLN, F8A2, SIRT6, ERGIC1, OR2T29, TMED3, MZT2B, NDUFB11, XK, LDC1P, RP11-312A15.1, FAM107A, TIMP4, NDUFS6, CLTB,
DPP7, COMTD1, GMDS, IL17RC, RASL11A, SKAP1, REEP4, ADAM15, MFSD12, TICAM1, CHI3L1, SNTA1, PCDH7, HAUS5, SIGIRR, AC006011.4, GCAT, THEM6, HMG20B, PPP1R2P2, MAPK4, BBOX1, TLX3, POPDC2, NR4A3,
MAGEA1, NFASC, NICOL1, CEBPA, TRPS1, MRPL41, SAC3D1, RHBDD3, ZBTB42, ISG15, RP5-926E3.1, PAXX, SNRPCP14, RCCD1, TJP3, ENDOG, THSD4, ST6GALNAC4, AC007163.1, MYDGF, LY6E, CEBPD, SSU72, PLGRKT, ANKRD65,
TXNL4B, PRR7, POLR2F, NAA38, DDT, CLPP, PRDX4, RP11-977G19.10, SCAND1, GDI1, KRT7, MCAT, FARSA, OR2S1P, LA16C-17H1.3, PIK3R3, TRIM47, GALR2, CDKN2A, PTPMT1, ABHD17C, COX5A, HPDL, OSBPL5, CRELD2,
OXCT1, KRT18P26, ARPIN-AP3S2, ATP5F1D, IMP3, KRT10, CYC1, FLYWCH2, GBX1, BEGAIN, VN1R78P, H1-10, AC026954.6, LL22NC03-80A10.11, RASD2, RP11-178C3.1, RP11-462B18.3, SLC2A4RG, SERTAD4, ASAP3, ANKRD9, UAP1L1, CTD-2139B15.1, IRGC, TMED9,
PHLDA2, ADCYAP1R1, PPP1R16A, NGB, PLEKHS1, PROM2, SEMA3B, SLC5A1, CT83, RP11-22C11.1, RP11-350O14.18, TTLL1, CAMP, DYRK3, CGA, SREBF2, HLA-C, SNRPCP18, NUDT8, SLC25A35, GPAA1, ZNF530, ZP3, CCNO, COX8A,
SUMF2, RNF208, LAMC3, GADD45GIP1, EXOSC4, TSEN54, GARIN1B, HENMT1, PCP2, SYBU, KRT8P20, SEC61G, SFTPD, TSR3, PAK6, C4B, PCNAP4, TUSC2, PKP3, PARP10, CPLX1, TRBV4-3, MRPL55, SACK1H, ALPI
